Disease: microcephaly, epilepsy, and diabetes syndrome 2
Species: Rattus norvegicus
Database: Alliance of Genome Resources disease annotations
Description: A microcephaly, epilepsy, and diabetes syndrome that has material basis in homozygous mutation in the YIPF5 gene on chromosome 5q31.
Identifier: DOID:0070831
Synonyms: MEDS2
Parent terms: is a microcephaly, epilepsy, and diabetes syndrome
Evidence codes: IEA electronic annotation

Associated genes (1):
- Yipf5 (Yip1 domain family, member 5): implicated via orthology, IEA based on YIPF5 (Hsa)
